Compound: 2-(p-Nonylphenoxy)ethanol
Species: Homo sapiens
Database: DSigDB
Evidence: text mining of abstracts

Genes named with it (1):
- IL6 (interleukin 6): PMID 22166518, 20937349, 22018129, 22391529, 22391529
